Organism: Mus musculus
Source: miEAA, GO Annotations indirect mature

microRNAs (8):
mmu-let-7b-5p mmu-miR-9-5p mmu-miR-704 mmu-miR-3473d mmu-miR-466i-3p mmu-miR-329-3p mmu-miR-674-5p mmu-miR-362-3p

microRNA set: pentose-phosphate shunt (GO:0006098)
